# Su(var)2-HP2

Organism: Drosophila melanogaster
Source: TransmiR v3, ChIP-seq

Level 1: binding at a predicted promoter (60):
- dme-mir-999
- dme-mir-4974
- dme-mir-4972
- dme-mir-281-2
- dme-mir-4954
- dme-mir-7
- dme-mir-1013
- dme-mir-4977
- dme-mir-4971
- dme-mir-1015
- dme-mir-4982
- dme-mir-190
- dme-mir-9378
- dme-mir-998
- dme-mir-33
- dme-mir-9373
- dme-mir-9374
- dme-mir-1010
- dme-mir-4978
- dme-mir-1000
- dme-mir-2279
- dme-mir-4962
- dme-mir-4940
- dme-mir-308
- dme-mir-4969
- dme-mir-11
- dme-mir-9382
- dme-mir-4956
- dme-mir-9377
- dme-mir-2500
- dme-mir-4987
- dme-mir-307a
- dme-mir-310
- dme-mir-311
- dme-mir-2498
- dme-mir-9379
- dme-mir-13a
- dme-mir-992
- dme-mir-9384
- dme-mir-4942
- dme-mir-929
- dme-mir-2b-1
- dme-mir-2489
- dme-mir-13b-1
- dme-mir-281-1
- dme-mir-9380
- dme-mir-1016
- dme-mir-312
- dme-mir-2492
- dme-mir-4918
- dme-mir-2495
- dme-mir-10404
- dme-mir-4949
- dme-mir-2c
- dme-mir-991
- dme-mir-313
- dme-mir-4980
- dme-mir-4944
- dme-mir-13b-2
- dme-mir-967
